Organism: Gallus gallus
Source: Gene Ontology annotations
Aspect: biological process
Evidence codes: IBA biological aspect of ancestor; IEA electronic annotation; ISS sequence or structural similarity

Genes annotated directly (8):
- LOC107050773 (uncharacterized LOC107050773): involved in, IEA
- SARAF: involved in, IEA; IBA
- EFHB (EF-hand domain family member B): involved in, IBA; IEA
- HOMER1 (homer scaffolding protein 1): involved in, IBA; IEA
- A0A8V0X7R9: involved in, IEA
- HOMER2 (homer scaffolding protein 2): involved in, IBA
- GRAMD2 (GRAM domain containing 2): involved in, IBA; IEA
- SLC8B1 (solute carrier family 8 member B1): involved in, ISS

GO term: regulation of store-operated calcium entry
Any process that modulates the frequency, rate or extent of store-operated calcium entry.
Identifier: GO:2001256
Synonyms: regulation of capacitative calcium entry; regulation of SOCE; regulation of store-operated calcium import
Parent terms: is a regulation of calcium ion transport
Regulates: regulates store-operated calcium entry
